Set: actin filament organization (GO:0007015)
Species: Caenorhabditis elegans
Database: WormEnrichr library GO Biological Process AutoRIF Predicted zscore
Set type: genes predicted for the term from their co-expression with genes already linked to it

Genes (200):
acy-3, aex-3, ajm-1, alg-1, alp-1, apa-2, apl-1, asd-2, atf-2, atgp-1, attf-4, B0198.3, bam-2, bicd-1, blmp-1, C11E4.6, C34F6.10, cdh-1, cdh-5, cdh-9, cest-16, chts-1, clc-8, clec-78, col-76,
cor-1, crb-1, cst-2, ddr-2, deb-1, dep-1, dex-1, dip-2, dlg-1, dnbp-1, dre-1, dyc-1, dys-1, eef-1A.2, egal-1, egl-13, egl-15, egl-19, egl-30, egl-44, emb-9, ephx-1, epi-1, eps-8, exc-5,
exc-7, F07A11.4, F10G8.8, F11D5.1, F13D2.1, F14B8.5, F21C10.7, F25F8.1, F26A10.2, F42C5.9, F43B10.1, F46H5.4, F54D1.6, fdgt-1, fln-2, frm-2, frm-3, frm-5.1, frm-7, ftt-2, fut-8, gei-1, gid-2, gldi-9, gly-6,
gpb-1, grdn-1, grh-1, hbl-1, hda-4, hlb-1, hum-4, hum-6, ifb-1, ifo-1, ifp-1, igcm-1, inx-1, inx-13, inx-5, jac-1, jmjd-3.1, jph-1, K09F5.6, ketn-1, kin-2, kin-20, kin-29, klc-2, klp-3,
lam-2, ldb-1, let-2, let-805, lim-8, lin-14, lin-17, lrch-1, ltd-1, madd-2, magi-1, mig-10, mig-6, mrp-1, mxt-1, myo-3, nab-1, ncam-1, nhl-1, nhr-3, nid-1, nlr-1, noah-2, osg-1, pan-1,
pat-12, pat-2, pat-4, plx-2, prmn-1, ptp-1, ptp-3, R03H10.2, rbc-1, rga-9, rgl-1, rig-1, rig-3, rig-6, rpm-1, rrc-1, rsf-1, scd-1, sdpn-1, sec-16A.2, sem-4, set-19, set-30, shn-1, slo-1,
sma-9, snf-1, soc-2, sorb-1, spc-1, spv-1, sup-12, sup-37, syd-2, syg-1, syg-2, T04B8.5, T23F2.2, T28D6.4, tag-278, tag-343, tax-6, tln-1, tmc-2, tmem-24, tns-1, tnt-3, toca-1, tsp-14, ttbk-7,
ttyh-1, tub-2, uig-1, unc-112, unc-44, unc-52, unc-53, unc-68, unc-70, unc-73, unc-82, unc-83, vab-10, W01C8.5, W03G11.4, W05F2.4, wdr-62, Y39G10AR.11, Y64G10A.7, Y75B8A.6, zag-1, ZC190.4, zfh-2, ZK287.1, zoo-1
